Organism: Gallus gallus
Source: miRDB v6.0
Method: targets predicted by MirTarget, scored from 50 to 100; a score above 80 is most likely real

Predicted targets, score 80 to 90 (37):
SMG7, NAALADL2, MBNL3, MLC1, DGKA, B3GNTL1, DDX41, LYPD6B, NR5A1, STARD13, LARP4B, GSTO2, STAMBP, MAP3K9, LCOR, DGKZ, NFXL1, SRA1, ALDH3B2, SESN3, HEXA, NIPAL2, TTC7B, SYTL2L, GNL3,
SMCO4, ZFR2, CAPN5, TAF12, EDARADD, MBNL2, SLC38A2, LSMEM2, FBXO42, RNF111, ACAA2, GALC

Predicted targets, score 90 to 100 (14):
RGS9BP, TMPRSS6, STRAP, CNGA2, NFATC1, ADAMTS20, CLASP1, VPS29L, FRMD4A, LOC101748538, SLC26A9, NFASC, PDPK1, PDE4D

Transcript models since retired from RefSeq, score 80 or more (46):
XM_004937253, XM_004943028, XM_004948726, XM_015273600, XM_015276345, XM_015276349, XM_015276350, XM_015277592, XM_015278518, XM_015278520, XM_015278616, XM_015278746, XM_015282141, XM_015283933, XM_015287042, XM_015287043, XM_015287045, XM_015287046, XM_015287047, XM_015287048, XM_015287049, XM_015290007, XM_015290008, XM_015290009, XM_015290011,
XM_015290012, XM_015290013, XM_015290014, XM_015290015, XM_015290016, XM_015290017, XM_015290018, XM_015290021, XM_015290022, XM_015291525, XM_015297029, XM_015298904, XM_015298905, XM_015298907, XM_015298908, XM_015298909, XM_015298910, XM_015298911, XM_015298912, XM_015302212, XM_422156

microRNA: gga-miR-1642
